Organism: Caenorhabditis elegans
Source: Alliance of Genome Resources disease annotations
Evidence codes: IEA electronic annotation; IMP mutant phenotype

Associated genes (5):
- cytb-5.1 (Cytochrome b5): implicated via orthology, IEA based on CYB5A (Hsa)
- glb-14 (Globin domain-containing protein): implicated via orthology, IEA based on HBA1 (Hsa), HBB (Hsa)
- glb-34 (Globin domain-containing protein): implicated via orthology, IEA based on HBA1 (Hsa), HBB (Hsa)
- hpo-19 (NADH-cytochrome b5 reductase): implicated via orthology, IEA based on CYB5R3 (Hsa)
- T05H4.4 (NADH-cytochrome b5 reductase): implicated, IMP PMID:26806391 | implicated via orthology, IEA based on CYB5R3 (Hsa)

Disease: methemoglobinemia
The presence of methemoglobin in the blood, resulting in cyanosis. A small amount of methemoglobin is present in the blood normally, but injury or toxic agents convert a larger proportion of hemoglobin into methemoglobin, which does not function reversibly as an oxygen carrier. Methemoglobinemia may be due to a defect in the enzyme NADH methemoglobin reductase (an autosomal recessive trait) or to an abnormality in hemoglobin M (an autosomal dominant trait). (Dorland, 27th ed)
Identifier: DOID:10783
Synonyms: methemoglobinemias
Parent terms: is a hemoglobinopathy
Child terms with annotated genes: methemoglobinemia and ambiguous genitalia (1)
